GO term: sulfide:quinone oxidoreductase activity
Species: Homo sapiens
Database: Gene Ontology annotations
Description: Catalysis of the reaction: H2S (hydrogen sulfide) + a quinone = S0 (sulfane sulfur) + a hydroquinone.
Identifier: GO:0070224
Synonyms: sulfide-quinone reductase activity; sulphide:quinone oxidoreductase activity
Parent terms: is a oxidoreductase activity, acting on a sulfur group of donors, quinone or similar compound as acceptor
Aspect: molecular function
Evidence codes: IBA biological aspect of ancestor; IDA direct assay; IEA electronic annotation

Genes annotated directly (1):
- SQOR (sulfide quinone oxidoreductase): enables, IDA PMID:22852582; IBA; IEA
